Organism: Danio rerio
Source: Gene Ontology annotations
Aspect: biological process
Evidence codes: IBA biological aspect of ancestor

Genes annotated directly (1):
- fxr1 (FMR1 autosomal homolog 1): involved in, IBA

GO term: regulation of translation at presynapse, modulating synaptic transmission
Any process that modulates synaptic transmission by regulating translation occurring at the presynapse.
Identifier: GO:0099577
Parent terms: is a presynaptic modulation of chemical synaptic transmission; is a regulation of translation at synapse, modulating synaptic transmission; is a regulation of translation at presynapse
